Compound: UNC2881
Species: Homo sapiens
Database: Probes & Drugs

Targets (5):
- MERTK (MER proto-oncogene, tyrosine kinase): biochemical pActivity 8.37; cellular pActivity 7.66
- GAS6 (growth arrest specific 6): biochemical pActivity 6.59
- TYRO3 (TYRO3 protein tyrosine kinase): biochemical pActivity 6.42
- AXL (AXL receptor tyrosine kinase): biochemical pActivity 6.44
- FLT3 (fms related receptor tyrosine kinase 3): biochemical pActivity 7.26
